Organism: Homo sapiens
Source: Harmonizome dataset GO Biological Process Annotations 2023
Set type: biological process
Association: gene-biological process associations from curated gene annotations
Measurement: association by literature curation

Genes (31):
CDH13, NEUROD2, PLEK, LACRT, SLC24A4, P2RX2, TMBIM4, LRRK2, CMKLR1, CLEC7A, BST1, GBP1, PLCG2, P2RX3, RGN, MAPT, P2RX5, CCL3, TRAT1, ITPR1, TREM2, SLC8A2, CALM2, CCL4, HTT,
RIT2, GPR143, JPT2, CD22, P2RX4, SLA2

Set: regulation of calcium-mediated signaling
Any process that modulates the frequency, rate or extent of calcium-mediated signaling, the process in which a cell uses calcium ions to convert an extracellular signal into a response. (Gene Ontology, GO_0050848)
Link: http://amigo.geneontology.org/amigo/term/GO_0050848
